Organism: Homo sapiens
Source: Harmonizome dataset DISEASES Text-mining Gene-Disease Association Evidence Scores
Set type: disease
Association: gene-disease associations from automated text-mining of biomedical literature
Measurement: association by text-mining

Genes (202):
MPZ, MAG, NGF, PMP22, SPTLC1, NTF3, CCT4, GJB1, TAC1, NUMB, PLEKHG4, MTMR2, KCNS1, ATF3, NTRK1, DDHD1, CCT5, TWNK, DST, FGD4, CALCA, CST7, ELAVL3, POLG, ELAVL4,
GDAP1, WNK1, TRPV1, DYNC1H1, SNN, GPAA1, ATL3, TRPA1, ATL1, ELAVL2, CRIPT, HSPB1, IARS2, DACH1, RTN2, AP4S1, RFX2, HACL1, SAP30BP, SH3TC2, VPS37A, TTR, SYNCRIP, XKR4, XRN1,
AP4B1, CYP2U1, CD4, NCAM2, HSPB3, PHYH, KIF20B, AP5Z1, PRX, KIF1A, EPHA5, MFN2, ALB, SLC12A6, AP4M1, ELP1, GAN, NPS, LSM4, INS, ODF1, KCNB2, DDHD2, AKR1B1, LITAF,
AMPH, FXN, BCS1L, IGHMBP2, SCN9A, TRPV4, MARCHF7, NTF4, SRI, EPHA6, SLC6A14, MFN1, SEMA3A, SCN2B, ERVW-1, KCNC3, H1-0, APTX, SCIN, TNIK, SPTLC2, WASHC5, XG, DNAH12, DNAH14,
C12orf57, SLC4A7, ATXN3, SRPK1, RNF25, HSPB8, CNTF, TTPA, REEP1, ERBB2, BCL2L2, HSPG2, RETREG1, SIX3, PNPLA6, CXCR4, SACS, LIMK2, GCAT, SP8, TXNL1, GJC2, TUBB2A, MMEL1, MGAM,
ATXN2, BDNF, AIF1, COQ2, NPTX2, HADHB, GLO1, REL, PHKA2, PLEKHG5, FA2H, SLC25A19, CSF3, EGR2, TPR, DNAH9, VRK1, NIPA1, NPY, UBTF, CD79A, HEXA, KLK3, FOLH1, MTM1,
TRPC4, SCN3A, TUBA1A, GCH1, MBP, SUMF1, DNAH5, TDP1, ACO1, SPTBN2, EGFR, KIF5A, GARS1, SCN8A, TOP2B, COX4I1, POLK, SCP2, SOD2, DBH, TNF, GFAP, DLD, MME, SSTR4,
HRAS, SOX1, ACRV1, BCKDHB, SGSH, ABCB1, CA4, AGO2, INSR, ACTG1, TACR2, SURF1, SLC16A2, SETX, SULT2B1, ANK1, PSAP, ROM1, IFNA1, GLA, CD68, MYDGF, DNM2, NEFL, TRPC3,
TRPM7, BSCL2

Set: sensory peripheral neuropathy
A peripheral neuropathy that involves damage to nerves of the peripheral nervous system. (Human Disease Ontology, DOID_2491)
